Relations of Homo sapiens TNFRSF1A in MSigDB transcription factor motif sets, through Pathway Commons

TNFRSF1A has its expression controlled by GABPB1; KAT2B; MAZ; PTF1A.